cholesterol binding
Macaca mulatta, Gene Ontology annotations

Binding to cholesterol (cholest-5-en-3-beta-ol); the principal sterol of vertebrates and the precursor of many steroids, including bile acids and steroid hormones.

Identifier: GO:0015485
Parent terms: is a sterol binding; is a alcohol binding
Aspect: molecular function
Evidence codes: IBA biological aspect of ancestor; IEA electronic annotation; ISS sequence or structural similarity

Genes annotated directly (4):
- APOD (apolipoprotein D): enables, IBA; IEA; ISS
- NPC1 (NPC intracellular cholesterol transporter 1): enables, IBA
- NPC1L1 (NPC1 like intracellular cholesterol transporter 1): enables, IBA
- OSBPL6 (oxysterol binding protein like 6): enables, IBA

Genes annotated directly: enables, IEA; IBA (8):
- OSBPL10 (oxysterol binding protein like 10)
- STAR (steroidogenic acute regulatory protein)
- OSBPL5 (oxysterol binding protein like 5)
- OSBPL1A (oxysterol binding protein like 1A)
- STARD3NL (STARD3 N-terminal like)
- OSBPL2 (oxysterol binding protein like 2)
- OSBPL8 (oxysterol binding protein like 8)
- STARD3 (StAR related lipid transfer domain containing 3)

Genes annotated directly: enables, IBA; IEA (13):
SOAT1, STARD4, NPC2, ERLIN1, GRAMD1B, GRAMD1A, OSBPL7, OSBP2, SOAT2, STARD5, OSBPL3, GRAMD1C, CETP

Genes annotated directly: enables, IEA (19):
- ANXA6 (annexin A6)
- APOA1 (apolipoprotein A1)
- APOA2 (apolipoprotein A2)
- CD81 (CD81 molecule)
- GPR155 (G protein-coupled receptor 155)
- MINAR2 (membrane integral NOTCH2 associated receptor 2)
- NFE2L1 (NFE2 like bZIP transcription factor 1)
- PMP2 (peripheral myelin protein 2)
- PTCH1 (patched 1)
- SCARB2 (scavenger receptor class B member 2)
- SCP2 (sterol carrier protein 2)
- SIDT1 (SID1 transmembrane family member 1)
- SLC38A9 (solute carrier family 38 member 9)
- SMO (smoothened, frizzled class receptor)
- STING1 (stimulator of interferon response cGAMP interactor 1)
- SULT2B1 (sulfotransferase family 2B member 1)
- SYP (synaptophysin)
- TSPO2 (translocator protein 2)
- VDAC2 (voltage dependent anion channel 2)
